Female Puberty
Homo sapiens, Harmonizome dataset DisGeNET Gene-Phenotype Associations

Link: https://www.disgenet.org/browser/0/1/0/C0848255
Set type: phenotype
Association: gene-phenotype associations curated from genetic association studies
Measurement: genetic association by data aggregation from genome-wide association and other genetic association studies

Genes (8):
IRF2BPL, MKRN3, VN1R2, VN1R4, VN1R5, DLK1, SIRT1, GNRH1
